# Gestational Choriocarcinoma

Organism: Homo sapiens
Source: Enrichr library MAGMA Drugs and Diseases
Set type: genes mapped to variants associated with a trait
Resource: https://github.com/nybell/drugsets/tree/main/DATA/GENESETS

Genes (106):
- ABCC1 (ATP binding cassette subfamily C member 1 (ABCC1 blood group))
- ABCC2 (ATP binding cassette subfamily C member 2)
- ABCC3 (ATP binding cassette subfamily C member 3)
- ABCC4 (ATP binding cassette subfamily C member 4 (PEL blood group))
- ABCG2 (ATP binding cassette subfamily G member 2 (JR blood group))
- ADA (adenosine deaminase)
- ADORA2A (adenosine A2a receptor)
- AFP (alpha fetoprotein)
- ALOX5 (arachidonate 5-lipoxygenase)
- AMPD1 (adenosine monophosphate deaminase 1)
- APEX1 (apurinic/apyrimidinic endodeoxyribonuclease 1)
- ARID5B (AT-rich interaction domain 5B)
- ATIC (5-aminoimidazole-4-carboxamide ribonucleotide formyltransferase/IMP cyclohydrolase)
- ATP5F1E (ATP synthase F1 subunit epsilon)
- BAX (BCL2 associated X, apoptosis regulator)
- BIRC5 (baculoviral IAP repeat containing 5)
- BMP7 (bone morphogenetic protein 7)
- CCND1 (cyclin D1)
- CDKN1B (cyclin dependent kinase inhibitor 1B)
- CYP1A2 (cytochrome P450 family 1 subfamily A member 2)
- CYP2C19 (cytochrome P450 family 2 subfamily C member 19)
- CYP2C9 (cytochrome P450 family 2 subfamily C member 9)
- CYP2D6 (cytochrome P450 family 2 subfamily D member 6 (gene/pseudogene))
- CYP3A4 (cytochrome P450 family 3 subfamily A member 4)
- DHFR (dihydrofolate reductase)
- DOK5 (docking protein 5)
- DROSHA (drosha ribonuclease III)
- E2F1 (E2F transcription factor 1)
- EHMT2 (euchromatic histone lysine methyltransferase 2)
- ENOSF1 (enolase superfamily member 1)
- FCGR3B (Fc gamma receptor IIIb)
- FGFR4 (fibroblast growth factor receptor 4)
- FLT3 (fms related receptor tyrosine kinase 3)
- FOLH1 (folate hydrolase 1)
- FOLR1 (folate receptor alpha)
- FOXP3 (forkhead box P3)
- FPGS (folylpolyglutamate synthase)
- GATA3 (GATA binding protein 3)
- GGH (gamma-glutamyl hydrolase)
- GLS (glutaminase)
- GSTM1 (glutathione S-transferase mu 1)
- HGF (hepatocyte growth factor)
- HLA-C (major histocompatibility complex, class I, C)
- HLA-E (major histocompatibility complex, class I, E)
- HLA-G (major histocompatibility complex, class I, G)
- HSD17B10 (hydroxysteroid 17-beta dehydrogenase 10)
- HSPB2 (heat shock protein family B (small) member 2)
- ICAM3 (intercellular adhesion molecule 3)
- IDH1 (isocitrate dehydrogenase (NADP(+)) 1)
- IKZF1 (IKAROS family zinc finger 1)
- IL1RN (interleukin 1 receptor antagonist)
- IL2 (interleukin 2)
- ITPA (inosine triphosphatase)
- KCNA1 (potassium voltage-gated channel subfamily A member 1)
- KIR2DS4 (killer cell immunoglobulin like receptor, two Ig domains and short cytoplasmic tail 4 (gene/pseudogene))
- KLRD1 (killer cell lectin like receptor D1)
- MPHOSPH8 (M-phase phosphoprotein 8)
- MTRR (5-methyltetrahydrofolate-homocysteine methyltransferase reductase)
- NALCN (sodium leak channel, non-selective)
- NCOA3 (nuclear receptor coactivator 3)
- NFE2L2 (NFE2 like bZIP transcription factor 2)
- NOS3 (nitric oxide synthase 3)
- NOTCH1 (notch receptor 1)
- NR3C1 (nuclear receptor subfamily 3 group C member 1)
- NTRK1 (neurotrophic receptor tyrosine kinase 1)
- PACSIN2 (protein kinase C and casein kinase substrate in neurons 2)
- POLB (DNA polymerase beta)
- POLH (DNA polymerase eta)
- POLI (DNA polymerase iota)
- PPARG (peroxisome proliferator activated receptor gamma)
- PTPRM (protein tyrosine phosphatase receptor type M)
- PYGL (glycogen phosphorylase L)
- RB1 (RB transcriptional corepressor 1)
- S100A12 (S100 calcium binding protein A12)
- S100A8 (S100 calcium binding protein A8)
- SHMT1 (serine hydroxymethyltransferase 1)
- SLAMF1 (signaling lymphocytic activation molecule family member 1)
- SLC16A7 (solute carrier family 16 member 7)
- SLC19A1 (solute carrier family 19 member 1)
- SLC22A11 (solute carrier family 22 member 11)
- SLC22A8 (solute carrier family 22 member 8)
- SLC22A9 (solute carrier family 22 member 9)
- SLC46A1 (solute carrier family 46 member 1)
- SLCO1A2 (solute carrier organic anion transporter family member 1A2)
- SLCO1B1 (solute carrier organic anion transporter family member 1B1)
- SLCO1B3 (solute carrier organic anion transporter family member 1B3)
- SOD2 (superoxide dismutase 2)
- SPECC1L (sperm antigen with calponin homology and coiled-coil domains 1 like)
- SULT2A1 (sulfotransferase family 2A member 1)
- TARDBP (TAR DNA binding protein)
- TAT (tyrosine aminotransferase)
- TLR4 (toll like receptor 4)
- TNFAIP3 (TNF alpha induced protein 3)
- TP53 (tumor protein p53)
- TPM3 (tropomyosin 3)
- TYMS (thymidylate synthetase)
- UGT1A1 (UDP glucuronosyltransferase family 1 member A1)
- UGT1A10 (UDP glucuronosyltransferase family 1 member A10)
- UGT1A3 (UDP glucuronosyltransferase family 1 member A3)
- UGT1A4 (UDP glucuronosyltransferase family 1 member A4)
- UGT1A5 (UDP glucuronosyltransferase family 1 member A5)
- UGT1A6 (UDP glucuronosyltransferase family 1 member A6)
- UGT1A7 (UDP glucuronosyltransferase family 1 member A7)
- UGT1A8 (UDP glucuronosyltransferase family 1 member A8)
- UGT1A9 (UDP glucuronosyltransferase family 1 member A9)
- VDR (vitamin D receptor)
